Organism: Mus musculus
Source: Gene Ontology annotations
Aspect: biological process
Evidence codes: IEA electronic annotation; IMP mutant phenotype; ISO sequence orthology; ISS sequence or structural similarity

Genes annotated directly (5):
- Rnh1 (ribonuclease/angiogenin inhibitor 1): acts upstream of or within, ISO
- Ang (angiogenin, ribonuclease, RNase A family, 5): involved in, IMP PMID:27518564; ISO
- Rbm4 (RNA binding motif protein 4): involved in, ISS; IEA; ISO
- Eif2ak3 (eukaryotic translation initiation factor 2 alpha kinase 3): involved in, ISO; IEA
- Plxnb2 (plexin B2): acts upstream of or within, ISO

Genes annotated directly: involved in, ISO (5):
- Ang4 (angiogenin, ribonuclease A family, member 4)
- Ang3 (angiogenin, ribonuclease A family, member 3)
- Ang2 (angiogenin, ribonuclease A family, member 2)
- Ang6 (angiogenin, ribonuclease A family, member 6)
- Ang5 (angiogenin, ribonuclease A family, member 5)

Further genes annotated to more specific terms (4):
Dnajc3, Pml, Map3k20, Sesn2

GO term: negative regulation of translation in response to stress
Any process that stops, prevents or reduces the rate of translation as a result of a stimulus indicating the organism is under stress.
Identifier: GO:0032055
Synonyms: down regulation of translation in response to stress; down-regulation of translation in response to stress; downregulation of translation in response to stress
Parent terms: is a negative regulation of translation; is a regulation of translation in response to stress
Child terms with annotated genes: regulation of translation in response to oxidative stress (1); negative regulation of translation in response to endoplasmic reticulum stress (4)
